# PD229628

Organism: Homo sapiens
Source: Probes & Drugs

Targets (6):
- CYP1A2 (cytochrome P450 family 1 subfamily A member 2): biochemical pActivity 4.6
- CYP2C19 (cytochrome P450 family 2 subfamily C member 19): biochemical pActivity 5.6
- CYP3A4 (cytochrome P450 family 3 subfamily A member 4): biochemical pActivity 5.2
- ALDH1A1 (aldehyde dehydrogenase 1 family member A1): biochemical pActivity 4.85
- CYP2C9 (cytochrome P450 family 2 subfamily C member 9): biochemical pActivity 6.05
- CYP2D6 (cytochrome P450 family 2 subfamily D member 6 (gene/pseudogene)): biochemical pActivity 5.3
